Organism: Mus musculus
Source: miEAA, miRWalk GO mature

microRNAs (2):
mmu-miR-541-5p, mmu-miR-124-3p

microRNA set: GO0043208 glycosphingolipid binding
